Gene set: GOCC_SPERM_FIBROUS_SHEATH
Species: Mus musculus
Database: MSigDB 2026.2.Mm, GO cellular component
Description: sperm fibrous sheath
Exact source: GO:0035686

Members (14):
Akap14, Akap3, Akap4, Aldoa, Cabyr, Flacc1, Fscb, Gapdhs, Gstm5, Ldha, Nme8, Pgk2, Spa17, Tsga10
